# RYK

Organism: Homo sapiens
Source: miEAA, miRTarBase mature

microRNAs (21):
hsa-miR-16-1-3p hsa-miR-1251-5p hsa-miR-4435 hsa-miR-1238-3p hsa-miR-4538 hsa-miR-124-3p hsa-miR-7-5p hsa-miR-4701-5p hsa-miR-4453 hsa-miR-7111-3p hsa-miR-208a-5p hsa-miR-6881-3p hsa-miR-208b-5p hsa-miR-3187-3p hsa-miR-7705 hsa-miR-548s hsa-miR-588 hsa-miR-4264 hsa-miR-4529-5p hsa-miR-4797-3p hsa-miR-6780a-3p
